# RNA endonuclease activity

Organism: Homo sapiens
Source: Harmonizome dataset GO Molecular Function Annotations 2023
Set type: molecular function
Association: gene-molecular function associations from curated gene annotations
Measurement: association by literature curation

Catalysis of the hydrolysis of ester linkages within ribonucleic acid by creating internal breaks. (Gene Ontology, GO_0004521)

Genes (42):
NYNRIN, PLD6, AGO2, RIDA, PIWIL4, RPP40, AGO1, TSNAX, ZC3H12B, SLFN13, ELAC2, PIWIL2, SND1, INTS11, RNASET2, ZC3H12D, ENDOU, DICER1, KHNYN, PIWIL1, RNASEL, SMG6, SLFN14, CPSF3, AGO3,
ANG, ANKZF1, ZC3H12A, AGO4, ERN2, PIWIL3, ZC3H12C, NOB1, RNASEK, LACTB2, YBEY, ENDOG, ENDOV, MBLAC1, EXOG, ERN1, RCL1

Link: http://amigo.geneontology.org/amigo/term/GO:0004521
